microRNA set: DSCAM interactions
Species: Homo sapiens
Database: miEAA, miRPathDB Reactome mature

microRNAs (4):
hsa-miR-125a-5p, hsa-miR-30c-5p, hsa-miR-124-3p, hsa-miR-34b-3p
